alkali metal ion binding
Homo sapiens, Harmonizome dataset GO Molecular Function Annotations 2025

Interacting selectively and non-covalently with any alkali metal ion; alkali metals are those elements in group Ia of the periodic table, with the exception of hydrogen. (Gene Ontology, GO_0031420)

Link: http://amigo.geneontology.org/amigo/term/GO:0031420
Set type: molecular function
Association: gene-molecular function associations from curated gene annotations
Measurement: association by literature curation

Genes (16):
- ATP1A2 (ATPase Na+/K+ transporting subunit alpha 2)
- ATP4A (ATPase H+/K+ transporting subunit alpha)
- KCNJ11 (potassium inwardly rectifying channel subfamily J member 11)
- TDG (thymine DNA glycosylase)
- SLC34A2 (solute carrier family 34 member 2)
- SOAT1 (sterol O-acyltransferase 1)
- SLC6A4 (solute carrier family 6 member 4)
- PM20D1 (peptidase M20 domain containing 1)
- ATP1A4 (ATPase Na+/K+ transporting subunit alpha 4)
- ADPRH (ADP-ribosylarginine hydrolase)
- IMPA1 (inositol monophosphatase 1)
- CAPN3 (calpain 3)
- PDXK (pyridoxal kinase)
- VTA1 (vesicle trafficking 1)
- SCN8A (sodium voltage-gated channel alpha subunit 8)
- HDAC4 (histone deacetylase 4)
